# germ line

Organism: Caenorhabditis remanei
Source: WormBase anatomy annotations

cell line which early in development becomes differentiated from the remaining somatic cell line, and alone has the potential to undergo meiosis and form gametes.

Genes expressed here (1):
- Cre-spe-44: WBPaper00041071

Further genes annotated to more specific terms (1):
CRE29430

Identifier: WBbt:0005784
Parent terms: is a Cell; is a Tissue; part of reproductive system
Child terms with annotated genes: germ cell (1)
